Gene list: Completed Suicide
Species: Homo sapiens
Database: Enrichr library DisGeNET
Set type: genes associated with a disease
Resource: https://www.disgenet.org

Genes (16):
PPP1R1B, OXTR, REN, WFS1, NOS1, SLC6A4, FTO, HTR1A, TPH1, ACP1, STAR, TPH2, FKBP5, MAOA, GAD2, ACE
